response to estrogen
Homo sapiens, Harmonizome dataset GO Biological Process Annotations 2015

Any process that results in a change in state or activity of a cell or an organism (in terms of movement, secretion, enzyme production, gene expression, etc.) as a result of stimulus by an estrogen, C18 steroid hormones that can stimulate the development of female sexual characteristics. (Gene Ontology, GO_0043627)

Link: http://amigo.geneontology.org/amigo/term/GO:0043627
Set type: biological process

Genes (160):
ABCC2, ADCYAP1R1, ALDH1A2, ANXA1, APOA1, APOA2, AQP1, AQP4, AREG, ARNT2, ARSA, ARSB, ASH2L, ASS1, BAD, BCAS3, BDH1, BGLAP, BID, BMP7, BRCA1, CA2, CALR, CASP8, CASP9,
CAV1, CCDC62, CCN2, CCNA2, CCND1, CD24, CD38, CDKN1B, CFTR, CITED1, CITED2, CITED4, COL1A1, CRH, CRHBP, CRIPAK, CRYAB, CTNNA1, CTNNB1, CYP11A1, CYP1A2, CYP27B1, DHH, DTYMK, DUSP1,
EGFR, EP300, EPO, ESR1, ETS1, F7, FGF10, FOXA1, GAL, GATA3, GATA4, GATA6, GBA1, GH1, GHRHR, GHRL, GJB2, GLI3, GPER1, GPX1, GPX4, GSTM3, H2AZ1, HCAR1, HMOX1,
HTR5A, HTR6, IGF2, IGFBP2, IHH, IL10, IL4R, KAT5, KCNJ11, KMT2D, KRT19, MAPK1, MAPK15, MDM2, MMP14, MMP15, MSTN, MSX2, MYOD1, MYOG, NCOA1, NQO1, NR2F2, NRF1, OCSTAMP,
OGG1, OXT, OXTR, PDGFA, PDGFB, PDGFRB, PELP1, PPARG, PTCH1, PTEN, PTGS2, PTPRN, RAMP2, RAMP3, RARA, RBBP5, RGS9, RNF14, RUVBL2, SERPINA1, SERPINB9, SFRP1, SLC25A36, SLC34A1, SLC34A2,
SLC6A1, SLC6A4, SMAD6, SOCS2, SSTR1, SSTR2, SSTR3, SSTR5, STAR, STAT3, STAT5B, STRN3, TACR1, TACR3, TEK, TFF1, TGFB1, TGFB3, TGFBR2, TH, TNFRSF11B, TNFRSF1A, TPH2, TRIM24, TRIM25,
TSHB, TXNIP, UCN, UGT3A2, WBP2, WFDC1, WNT7A, WNT8B, ZNF366, ZNF703
